GO term: phospholipid catabolic process
Species: Candida albicans SC5314
Database: Gene Ontology annotations
Description: The chemical reactions and pathways resulting in the breakdown of phospholipids, any lipid containing phosphoric acid as a mono- or diester.
Identifier: GO:0009395
Synonyms: phospholipid breakdown; phospholipid catabolism; phospholipid degradation
Parent terms: is a phospholipid metabolic process; is a lipid catabolic process; is a organophosphate catabolic process
Child terms with annotated genes: glycerophospholipid catabolic process (9)
Aspect: biological process
Evidence codes: IBA biological aspect of ancestor; IEA electronic annotation

Genes annotated directly (1):
- PLD1 (phospholipase D): involved in, IBA

Genes annotated directly: acts upstream of or within, IEA (6):
- PLB1 (Plb1p)
- PLB2 (Plb2p)
- PLB3 (lysophospholipase)
- PLB4.5 (Plb4.5p)
- PLB5 (Plb5p)
- SPO1 (putative carboxylic ester hydrolase)

Further genes annotated to more specific terms (3):
- ATG15 (triglyceride lipase)
- CAALFM_C602420WA (phosphatidylglycerol phospholipase)
- GDE1 (glycerophosphocholine phosphodiesterase)
